Organism: Mus musculus (genes given as human orthologs)
Source: Harmonizome dataset MPO Gene-Phenotype Associations
Set type: phenotype
Association: gene-phenotype associations from phenotyping studies of knockout mice
Measurement: association by various assays depending on phenotype

Genes (16):
- ACVRL1 (activin A receptor like type 1)
- CYP51A1 (cytochrome P450 family 51 subfamily A member 1)
- ELOA (elongin A)
- FGF16 (fibroblast growth factor 16)
- FGF9 (fibroblast growth factor 9)
- FGFR1 (fibroblast growth factor receptor 1)
- GRK2 (G protein-coupled receptor kinase 2)
- ITPA (inosine triphosphatase)
- MED1 (mediator complex subunit 1)
- MED24 (mediator complex subunit 24)
- NCOA6 (nuclear receptor coactivator 6)
- NF1 (neurofibromin 1)
- NOTCH2 (notch receptor 2)
- POFUT1 (protein O-fucosyltransferase 1)
- TBX20 (T-box transcription factor 20)
- WNK1 (WNK lysine deficient protein kinase 1)

Gene set: heart hypoplasia
Link: http://www.informatics.jax.org/searches/Phat.cgi?id=MP:0002740
